Organism: Homo sapiens
Source: Enrichr library Rummagene signatures
Set type: gene sets mined from supplementary tables of open-access papers
Resource: https://rummagene.com/

Labelled down (274):
MTA2 RLIM NACC1 POLR3H ZBTB7A SEMA4G UTP14C ZC3H7B RPS6KA4 GANAB TAF1C ZNF598 DHX37 ORMDL3 NME1-NME2 RAPGEF1 SLC25A16 DHX34 PBX1 TAF1D RANBP10 TRIM36 MMACHC MGRN1 MPV17L
TTC38 WIZ USP42 CCNE1 SEC24B RNF144A PORCN TLNRD1 CIC ZFHX3 SPSB3 EIF2AK4 DDX6 MED25 GNPTAB ZNF768 ZNF710 MUC3A RPL39 HAMP MGLL SBF1 SLC25A15 UTP14A TRIM62
SLC25A19 ZNF362 PTDSS2 DENND2B TRIB2 PTPA H1-2 TXNRD2 OGFR SPAG17 STOX1 ORC1 SLC25A30 GAK NDST1 NPAS2 KHSRP NADK GPRC5C FKBP15 MTR MCCC2 DELE1 PIGO SYVN1
GFER NOC4L STX5 MBD2 CAMK1 PABPC4 CTSC SCYL1 NME2 SLC39A7 WDR13 ZMIZ2 NAA60 SRCAP EMID1 SPAG9 COQ4 SLC35E1 TP53INP1 NEK3 TBC1D13 MRPS16 SULT1A1 SETMAR LTBR
GFUS SLC31A1 OCEL1 E2F1 IRF7 MON1B PIP5K1C PPCDC DMWD MRI1 POLR2H MAPK7 PPP1R16A MAPKAPK3 HM13 JOSD1 SHPK NUDT22 NCOA2 SLC4A2 ULBP3 TRABD RPL22L1 HES6 GATC
TMEM129 SCRIB INPPL1 ZNF609 PMM2 GTF2H4 OTC RPUSD1 TCERG1 DDX12P ARRB2 U2AF2 POLD1 NOXA1 TCFL5 SEMA4B SPRY1 CTDSP1 NAA10 MBTD1 DDX11L8 H1-0 PLEC PARP10 ZNF326
SULT1A4 HNRNPUL1 TFE3 CCDC88B RB1CC1 H2AC8 DDX11 PHRF1 ZNF664 MCU FZD2 MAP2K3 GNPNAT1 PRKDC TRIM8 CARM1 SLC22A25 FYRD1 IL17RE TICAM1 MUC4 MAGOH NUP85 GSTM4 BICRA
SRRD TP53I11 KDM2A IRAK1 SYMPK IREB2 ULBP1 HCFC1 WIPF2 RNPEPL1 ITPRID2 TAF8 EDEM2 OTUD7B SMPDL3B CHAF1A CTU1 SULT1A2 SULT1A3 RBPJ ZFAND3 NET1 MCM3AP NME2P1 ITPKA
PCNX3 RPS2 DAGLA MYBBP1A ERF POLR2A SELENOO NCAPD2 TTLL5 ZNF524 SPRED2 VHL NOL6 ZNF629 ZNF384 MEN1 SLC66A2 EEF2K SLC35D2 RPS6KB2 MIDN MUC3B TBCD FAM168B MCAT
TOMM40L SNRNP70 OSBPL7 PTK2B SLC2A8 TCF19 TOMM40 VARS2 ULBP2 MAD1L1 JAG2 FBP1 NOP14 CLPB PCSK7 SNRPA GGA3 HIRA PDCD11 TMEM63B SLC22A10 CDC34 TTLL12 MRTFA PGPEP1
RABEP2 H2AC4 LANCL2 MTG1 SAMHD1 WIPI2 CHEK2 TMEM201 SP1 MCM7 RPIA KLHL18 RNF167 REXO1 MKNK2 GRHPR SLC22A9 ZBTB16 TMEM223 PDSS2 TMEM134 FDXR DDX27 STIM1

Gene list: PMC6547541-13059 2019 1713 MOESM2 ESM.xlsx-Clo DN-Unnamed 19
Study: PMC6547541
